Organism: Homo sapiens
Source: miEAA, miRTarBase mature

microRNAs (40):
hsa-miR-6756-3p, hsa-miR-561-3p, hsa-miR-6832-3p, hsa-miR-455-3p, hsa-miR-506-3p, hsa-miR-5088-3p, hsa-miR-6840-3p, hsa-miR-218-5p, hsa-miR-7856-5p, hsa-miR-4537, hsa-miR-6795-3p, hsa-miR-4685-3p, hsa-miR-4477b, hsa-miR-6826-3p, hsa-miR-4252, hsa-miR-4684-5p, hsa-miR-942-5p, hsa-miR-211-5p, hsa-miR-3190-5p, hsa-miR-335-3p, hsa-miR-4287, hsa-miR-26b-5p, hsa-miR-548s, hsa-miR-124-3p, hsa-miR-6887-3p,
hsa-miR-1292-3p, hsa-miR-6771-3p, hsa-miR-6849-3p, hsa-miR-204-5p, hsa-miR-3127-3p, hsa-miR-6499-3p, hsa-miR-6516-3p, hsa-miR-4786-5p, hsa-miR-3926, hsa-miR-665, hsa-miR-3612, hsa-miR-4695-5p, hsa-miR-6516-5p, hsa-miR-10a-5p, hsa-miR-650

microRNA set: BLOC1S5
